negative regulation of proteasomal ubiquitin-dependent protein catabolic process
Candida parapsilosis CDC317, Gene Ontology annotations

Any process that stops, prevents, or reduces the frequency, rate or extent of the breakdown of a protein or peptide by hydrolysis of its peptide bonds, initiated by the covalent attachment of ubiquitin, and mediated by the proteasome.

Identifier: GO:0032435
Synonyms: down regulation of proteasomal ubiquitin-dependent protein catabolic process; down-regulation of proteasomal ubiquitin-dependent protein catabolic process; downregulation of proteasomal ubiquitin-dependent protein catabolic process
Parent terms: is a regulation of proteasomal ubiquitin-dependent protein catabolic process; is a negative regulation of proteasomal protein catabolic process; is a negative regulation of ubiquitin-dependent protein catabolic process
Regulates: negatively regulates proteasome-mediated ubiquitin-dependent protein catabolic process
Child terms with annotated genes: negative regulation of anaphase-promoting complex-dependent catabolic process (1)
Aspect: biological process
Evidence codes: IEA electronic annotation

Genes annotated directly (1):
- CPAR2_402350 (translocase): acts upstream of or within, IEA

Further genes annotated to more specific terms (1):
CDC28
